Organism: Macaca mulatta
Source: Gene Ontology annotations
Aspect: cellular component
Evidence codes: IEA electronic annotation

Genes annotated directly (3):
- CCIN (calicin): located in, IEA
- CYLC2 (cylicin 2): located in, IEA
- CYLC1 (cylicin 1): located in, IEA

GO term: cytoskeletal calyx
A large cytoskeletal structure located at the posterior end of the perinuclear theca of a mammalian sperm head. The nucleus is tightly associated with the calyx, which contains calicin and basic cylicin proteins.
Identifier: GO:0033150
Parent terms: is a cellular anatomical structure; part of perinuclear theca
